Set: Formation of RNA Pol II elongation complex
Species: Homo sapiens
Database: Harmonizome dataset Reactome Pathways 2024
Link: https://reactome.org/PathwayBrowser/#/R-HSA-112382
Set type: pathway
Association: protein-pathway associations from curated pathways
Measurement: association by literature curation

Genes (58):
AFF4, CCNH, CCNK, CCNT1, CCNT2, CDC73, CDK7, CDK9, CTDP1, CTR9, EAF1, EAF2, ELL, ELOA, ELOA2, ELOB, ELOC, ERCC2, ERCC3, GTF2F1, GTF2F2, GTF2H1, GTF2H2, GTF2H3, GTF2H4,
GTF2H5, IWS1, LEO1, MLLT1, MLLT3, MNAT1, NCBP1, NCBP2, NELFA, NELFB, NELFCD, NELFE, PAF1, POLR2A, POLR2B, POLR2C, POLR2D, POLR2E, POLR2F, POLR2G, POLR2H, POLR2I, POLR2J, POLR2K, POLR2L,
RTF1, SKIC8, SSRP1, SUPT16H, SUPT4H1, SUPT5H, SUPT6H, TCEA1
